# Mitochondrial LC-Fatty Acid Beta-Oxidation WP448

Organism: Caenorhabditis elegans
Source: WormEnrichr library WikiPathways 2018
Set type: genes taking part in a curated pathway

Genes (10):
- acdh-12 (Very long-chain specific acyl-CoA dehydrogenase, mitochondrial)
- acs-13 (Long-chain-fatty-acid--CoA ligase)
- acs-17 (long-chain-fatty-acid--CoA ligase)
- acs-4 (long-chain-fatty-acid--CoA ligase)
- cpt-1 (carnitine O-palmitoyltransferase)
- cpt-2 (Calponin-homology (CH) domain-containing protein;Choline/carnitine acyltransferase domain-containing protein)
- daf-22 (Non-specific lipid-transfer protein-like 2)
- dif-1 (Protein dif-1)
- ech-1.2 (Trifunctional enzyme subunit alpha, mitochondrial)
- F54C8.1 (putative 3-hydroxyacyl-CoA dehydrogenase F54C8.1)
